dinoprost
Homo sapiens, DrugCentral

Targets (8):
- PTGDR (prostaglandin D2 receptor): pIC50 5.35; gpcr
- PTGDR2 (prostaglandin D2 receptor 2): agonist; pKi 6.4; gpcr
- PTGER1 (prostaglandin E receptor 1): pIC50 6.66; gpcr
- PTGER2 (prostaglandin E receptor 2): agonist; pKi 6; gpcr
- PTGER3 (prostaglandin E receptor 3): pIC50 6.96; gpcr
- PTGER4 (prostaglandin E receptor 4): pIC50 5.38; gpcr
- PTGFR (prostaglandin F receptor): agonist; mechanism of action; pKd 8.4; gpcr
- TBXA2R (thromboxane A2 receptor): agonist; pKi 5.1; gpcr
